GO term: regulation of endoplasmic reticulum tubular network organization
Species: Homo sapiens
Database: Gene Ontology annotations
Description: Any process that modulates the frequency, rate or extent of endoplasmic reticulum tubular network organization.
Identifier: GO:1903371
Synonyms: regulation of endoplasmic reticulum tubular network organisation; regulation of ER tubular network organisation; regulation of ER tubular network organization
Parent terms: is a regulation of organelle organization
Regulates: regulates endoplasmic reticulum tubular network organization
Child terms with annotated genes: positive regulation of endoplasmic reticulum tubular network organization (3)
Aspect: biological process
Evidence codes: IDA direct assay; IMP mutant phenotype

Genes annotated directly (2):
- ARL6IP1 (ARL6 interacting reticulophagy regulator 1): involved in, IMP PMID:24262037
- TMEM33 (transmembrane protein 33): involved in, IDA PMID:25612671

Further genes annotated to more specific terms (3):
RAB3GAP2 LNPK RAB3GAP1
